Organism: Schizosaccharomyces pombe
Source: Gene Ontology annotations
Aspect: biological process
Evidence codes: IDA direct assay

Genes annotated directly (1):
- fml1 (ATP-dependent 3' to 5' DNA helicase): involved in, IDA PMID:22723423

GO term: meiotic strand displacement involved in double-strand break repair via SDSA
Any meiotic strand displacement that is involved in double-strand break repair via synthesis-dependent strand annealing (SDSA).
Identifier: GO:1902346
Synonyms: meiotic strand displacement involved in double-strand break repair via synthesis-dependent strand annealing
Parent terms: is a meiotic strand displacement; part of double-strand break repair via synthesis-dependent strand annealing
